# interchromatin granule

Organism: Sus scrofa
Source: Gene Ontology annotations
Aspect: cellular component
Evidence codes: IEA electronic annotation

A class of nuclear body measuring 20-25 nm in diameter and distributed throughout the interchromatin space, linked together by thin fibrils. They are believed to be storage centers for various snRNAs, snRNPs, serine/arginine-rich proteins and RNA polymerase II. A typical mammalian cell contains 25-50 clusters of interchromatin granules. Interchromatin granule clusters do not contain the heterogeneous nuclear RNA-binding proteins (hnRNPs).

Genes annotated directly (1):
- SMC6 (structural maintenance of chromosomes 6): located in, IEA

Identifier: GO:0035061
Synonyms: ICG
Parent terms: is a nuclear body
